# gonadal neoplasm

Organism: Homo sapiens
Source: Harmonizome dataset GWASdb SNP-Phenotype Associations
Set type: phenotype
Association: gene-phenotype associations by manual GWAS curation
Measurement: genetic association by data aggregation from genome-wide association and other genetic association studies

A tumor (abnormal growth of tissue) of a gonad. (Human Phenotype Ontology, HP_0010785)

Genes (362):
KITLG DMRT1 TIPARP BAK1 CLPTM1L ATF7IP TERT BABAM1 MAD1L1 HAGLR BRIP1 LINC00336 INTS2 ITPR3 BNC2 RFWD3 CDH13 PTPRD NSF SGCD CENPE PLEKHM1 SKAP1 CHMP4C HNF1B
MCM3AP SNTG1 PPM1E MED13 HPGDS MLLT10 PITX1 UCK2 SLC25A44 ITGA4 PRDM14 ANKLE1 GRIK1 FGD5 DCT TEX14 NBAS CLINT1 SLX4 FHIT PDE3A PCDH11X IFNLR1 PDE11A ROBO1
NRG1 ADD2 EYS AKAP9 CACNA2D3 CFTR PIEZO2 ZNF607 CDK14 SHISA9 ADGRL2 PCDH9 LPP RARS1 CALCR MALRD1 LIPG SLC51A LILRB4 ARHGAP35 CLPB DTNB ZFAND4 CNTNAP2 PDE1A
SMAD6 AKAP13 ZC3HAV1 CPS1 APP KLHL32 PTPRJ TRAPPC9 TRMT2A IL7R GALNT10 HSP90AA6P PALS1 FRMD5 LOC339975 SPINT1 METTL2A SUPT3H CHN2 GPR149 BSG DERA AIG1 MDGA2 RYR2
MAP2 EGFR SPMIP2 GALNT1 SHLD1 MAGI1 ARFGEF1 SLC26A3 MCTP1 CADM1 PLK3 RNF144B DNAH6 CASZ1 ITPR1 GARIN2 CDK8 UBASH3B ABCC6 BMPR1B PXDNL ADAMTSL3 CHD9 ZNF385D NRXN3
ERBB4 ELMO1 CYP2C8 CHST11 TPK1 ANKFN1 SMAD3 MAP4K4 USH2A SLC6A3 SUSD5 COL25A1 PRICKLE1 NOL8 KIAA1671 CELSR1 USP45 CAPSL PAX2 DSE P3H2 CSMD1 SLX9 TOGARAM1 GRIN2B
LHPP RPS6KA2 SDHAF3 LPA NRG3 ALPK3 DEUP1 KCNJ3 AOX2P FGF12 VIT RHD CLCN6 ITGAM KCNIP1 SECTM1 TMEM248 ZBTB7C MYLK ZNF652 SCFD2 CENPP ZNF407 EIF2B3 KCNQ1
FMN2 LINC00540 DCLK1 ARMC8 SOX5 FRMD4A MEMO1 AGBL1 RBFOX1 SPAG16 ADGRA3 CLSTN2 EIF2S1 TAFA5 PELI2 CCSER1 CAMTA1 CACNA1C CFAP43 NEGR1 DENND4B PTPRS PTPRK PTCH2 LDB2
SEZ6L FBLN1 NGEF EIF3E COL13A1 ESRRG SRD5A3 C6orf89 TFEC ASS1 TMEM87A TSPAN15 BRD1 PTPRM HDAC4 TNIK NMRAL2P MICAL3 SLC8A1 TBC1D22A MTUS2 AP1S3 CLASP2 ARHGEF3 GBA3
KIAA1217 DOP1A MLPH PRR16 LIMCH1 KIF13B MACROD1 OSBPL5 RERG GATAD2B MIS18BP1 ZFPM2 ECM2 RGS7 SLC39A1 PLPP3 LNX1 LOC339862 SORCS1 UMODL1 HS3ST4 GARIN1B SERPINB11 CADM2 SCHIP1
AKNAD1 ABCC11 PCDH15 NAV2 PRKCB WDR72 PRKG1 DMPK PLD5 ANKS1B WHRN MRPL47 SBF2 ELOVL6 IQCJ ASTN2 NTM LOC728755 KCNB1 LUZP2 TMEM132D ASPA ATP6V1E1 LAMA2 GLIS3
UBE2W SMAD7 ST8SIA6 SEMA5A SLC24A3 TMEM183A SPIDR SCLT1 SEZ6 GALNT13 CDH4 MYO3B GRM7 ERN2 LINC00687 FAT4 RANBP1 RAD21 MICOS10-NBL1 NUP160 CFAP299 SLIT1 DAB1 CLOCK CLIC5
CNTN5 CD38 SRGAP1 TRMT9B PARD3B SAMD3 SNAP25 FAM111B RELN KIF16B LRP5L LINC01621 LYN PADI3 ATXN1 PDZRN3 CFAP61 SPTBN1 IRAK3 GALNTL6 CTIF SNCA FGF6 SLC9A9 FRMD6
MAN2B2 ENTREP2 THADA ERC2 CSPP1 DCAF4 SGK1 NXPH1 LINC00578 FAM163A SCN3A ITGB2 MACROD2 SCUBE1 CCDC174 KMO NKAIN3 PELP1 TOX OSBPL1A ARHGAP15 TMEM165 SEMA3E ABCC5 PDCL2
CHD2 APAF1 IKBIP ABCA8 ZFYVE1 SLC2A5 TCF3 CPM CACHD1 NBEA RBFOX3 RGS5

Link: http://jjwanglab.org/gwasdb/gwasdb2/gwasdb2/go_trait/HP:0010785
